Transcription factor: ZBTB18 (zinc finger and BTB domain containing 18)
Species: Homo sapiens
Database: ChEA3 tissue library, liver
Content: genes co-expressed with the factor in samples of this tissue

Co-expressed genes (300):
MTMR10, AQP9, FAM8A1, ENTPD5, CGNL1, FMO3, ELOVL2, SLC6A1, SLC30A10, KLHDC10, FMO4, SS18L1, ALDH5A1, CYP4F3, GBP7, ECM2, DCAF8, RAPH1, HAO1, DHTKD1, MAOB, PECR, KNG1, MIA3, HJV,
F13B, RALGPS2, RBBP9, TMT1A, ARNT, GOLGA6A, SLC17A4, DENND11, PAH, RGN, KCTD3, XDH, SIK2, DDAH1, MPDZ, GRAMD1C, EPHX1, PBLD, GNE, ACBD5, HNF4A, PI4K2B, KLF12, ABCG5, ACOX1,
AKR1C6P, ABAT, FMO5, NADK2, ATP11C, NUGGC, IMPA1, CFHR1, MREG, SALL1, SERPIND1, MMUT, DMGDH, CYP4V2, HSD17B4, SLC25A30, UPB1, MYO1B, NNT, KLKB1, EHHADH, DMD, A1CF, PER3, GATM,
C1S, SEPSECS, SLC2A2, ILRUN, SLC38A4, OTC, LARP4, MTARC2, CFH, PHLPP1, AGO4, PRKAB2, TAPT1, APBA1, SORD, ATL2, GGCX, MAT1A, CHAD, LPIN2, MTND4P20, ABCG8, SEC14L2, BAAT, ATP2B2,
RORC, OGDHL, SLC25A13, SLC25A27, PHAF1, GYS2, GPLD1, ADH1B, MTMR4, SUCLG2, ZNF385B, ADH6, ST6GAL1, EPB41L4B, MYCL, BDH1, ALDOB, SLC35D1, AFM, F9, AKR1D1, ERO1B, SLC2A12, IYD, GOLGA6D,
MAPK8, ACADSB, DSG1, C1RL, FETUB, PFKFB1, PEX19, BHMT2, RP11-48B3.2, GHR, SLC16A2, TSPAN9, ITCH, SETD7, TRPV1, SERPINC1, SLCO2B1, ACOX2, KCND3, ACSF2, GPAM, ACSM2A, GOLGA2P5, ZCCHC2, ACSM2B,
HMGCS2, ABCC6, FAM110C, ORMDL3, ALDH1A1, PPP6R2, CLPX, LIPG, UROC1, NECAB2, ABCA6, ALDH6A1, DIO1, CEPT1, ADIPOR2, ZKSCAN1, WWP1, ALDH8A1, ADH1C, ENPEP, MASP1, GOLGA6B, CRY2, DPYS, PPP4R3B,
RANBP10, NR5A2, F5, TLCD4, RP4-608O15.3, SLC10A1, SLC28A1, PIPOX, AC005336.4, CECR2, AADAC, ABCA8, C2, HSDL2, MYORG, PPP2R5A, ITIH1, LIN7A, PPARA, TMPRSS6, SLC22A25, GOLGA8N, CREBL2, LRRC3, GC,
ALDH3A2, ADH1A, PRRG4, CTSO, AR, ABCA9, APOL6, CBX7, F11, MTARC1, FHIP1B, SLC47A1, ABCA5, GOLGA8S, SLC46A3, ZNF275, DBT, TBCEL, CYP8B1, PGRMC1, FTCD, PON1, UHMK1, DCUN1D4, CTSZ,
ARHGEF26, LPAL2, MTHFD1, CYP2C9, ABCB11, GOLGA1, TRIM26, RNASE13, IL6R, GPR17, SRD5A1, ACACB, AGL, KLF15, C6, MTTP, ZMAT1, PAN2, ST3GAL6, CTD-2299I21.1, NR1D2, PLEKHA6, ACADL, DOCK4, ECHDC2,
ABCB4, ALDH1L1, ADHFE1, LIG4, TMEM170B, NDRG2, F7, CYP2A6, ITPR2, TOMM70, PPP3R1, BX842568.2, UGP2, KANK1, SERPINA11, SLC23A2, SELENOO, SLC6A12, AZGP1P1, DEPDC5, GLYATL1, IPMK, IRF6, SORL1, DTX3L,
C1orf115, GBA3, SORBS2, SLC22A7, BANF1P2, FNDC5, CFHR5, BKGD, CDKN1B, SLC30A1, MTCYBP21, MOGAT2, HLF, SLC19A2, PDE8A, GSDMB, IQGAP2, ATOSA, DEPDC7, TEF, RP11-568K15.1, FOLH1, SCP2, NR3C2, AASS
